PMC3102668-pone.0019774.s021.xls-LR9 Vs LR8-down Regulation-Human Gene
Homo sapiens, Enrichr library Rummagene signatures

Study: PMC3102668
Set type: gene sets mined from supplementary tables of open-access papers
Resource: https://rummagene.com/

Labelled down (104):
ANAPC7, HSP90AA4P, PPM1A, CCNG1, DLST, NFS1, SERPING1, VCL, UAP1, SMAD4, NRAS, TAF11, GPI, ATP1A2, GOT1, MEF2C, IDH3B, HSP90AB1, RPS20, ITGB1, HSP90AB3P, ATP2A2, PPP1CB, HADHA, CACNA2D1,
BMPR1A, ADSS1, TPM3, PLN, NDUFS2, HSP90AA1, PKM, IRF7, GPX1, DAD1, P4HA1, SHMT2, APP, SPRY2, PRKAG3, GNPAT, PTDSS1, KEAP1, IDH3A, VCAM1, SLC2A4, ELOC, PRDX6, ADSL, DDIT4,
NDUFV2, ARG2, ATP5F1A, PPP1R3C, IFNGR2, PLAU, GADD45A, SENP2, RPLP0, HADH, CD9, UGP2, LYPLA1, CKMT2, PPP3CC, GPD1, CKM, CAMK2G, CAV2, ITGA2B, AKR1B1, HLA-DRA, PIGK, RAP1A, RAMP1,
AHCY, CAV1, ATF4, RPLP0P6, POLR1D, RXRG, OGT, CALM1, HSPA5, UCHL1, PPP2R1A, SOD2, PGM3, PGAM2, CXCL12, NDST2, OXCT1, DLD, CXCL10, HIF1A, HRAS, BCKDHA, CAB39, CAT, THTPA,
TPM2, QDPR, GOT2, MYL11
